GO term: secondary active sulfate transmembrane transporter activity
Species: Escherichia coli K-12
Database: Gene Ontology annotations
Description: Enables the secondary active transfer of sulfate from one side of a membrane to the other. Secondary active transport is the transfer of a solute across a membrane, up its concentration gradient. The transporter binds the solute and undergoes a series of conformational changes. Transport works equally well in either direction and is driven by a chemiosmotic source of energy. Secondary active transporters include symporters and antiporters.
Identifier: GO:0008271
Synonyms: secondary active sulphate transmembrane transporter activity; sulphate porter activity
Parent terms: is a sulfate transmembrane transporter activity; is a secondary active transmembrane transporter activity
Child terms with annotated genes: sulfate:proton symporter activity (1)
Aspect: molecular function
Evidence codes: IEA electronic annotation

Genes annotated directly (1):
- dauA (aerobic C4-dicarboxylate transporter DauA): enables, IEA

Further genes annotated to more specific terms (1):
cysZ
